Relations of Homo sapiens PBXIP1 in MSigDB transcription factor motif sets, through Pathway Commons

PBXIP1 has its expression controlled by ATF3; CEBPA; ETV4; FOXF2; HOXA4; NF1; PAX4; PBX1; PITX2; REPIN1; RFX1; RORA; TAL1; TCF3; TCF4.